Organism: Rattus norvegicus
Source: Gene Ontology annotations
Aspect: molecular function
Evidence codes: IEA electronic annotation; ISO sequence orthology; ISS sequence or structural similarity

Genes annotated directly (1):
- Glud1: enables, IEA; ISS; ISO

GO term: L-glutamate dehydrogenase [NAD(P)+] activity
Catalysis of the reaction: L-glutamate + NAD(P)+ + H2O = 2-oxoglutarate + NH4+ + NAD(P)H + H+.
Identifier: GO:0004353
Synonyms: L-glutamate:NAD(P)+ oxidoreductase (deaminating)
Parent terms: is a amino-acid dehydrogenase [NAD(P)+] activity
Child terms with annotated genes: L-glutamate dehydrogenase (NAD+) activity (1); L-glutamate dehydrogenase (NADP+) activity (1)
